MP_ABSENT_INTRAHEPATIC_INFERIOR_VENA_CAVA_SEGMENT
Mus musculus, MSigDB 2026.2.Mm, Mammalian Phenotype Ontology

absence of the portion of the of inferior vena cava that connects to the hepatic veins

Exact source: MP:0013987

Members (6):
1700067K01Rik B9d2 Rpgrip1l Chtop Morc2a Cfap53
